Organism: Homo sapiens
Source: miEAA, GO Annotations indirect mature

microRNAs (36):
- hsa-miR-1207-5p
- hsa-miR-128-3p
- hsa-miR-130a-3p
- hsa-miR-130b-3p
- hsa-miR-148b-3p
- hsa-miR-152-3p
- hsa-miR-184
- hsa-miR-185-5p
- hsa-miR-223-3p
- hsa-miR-24-3p
- hsa-miR-2681-3p
- hsa-miR-27b-3p
- hsa-miR-30b-5p
- hsa-miR-30c-5p
- hsa-miR-3135b
- hsa-miR-335-5p
- hsa-miR-34a-5p
- hsa-miR-3688-3p
- hsa-miR-4292
- hsa-miR-4306
- hsa-miR-4308
- hsa-miR-4644
- hsa-miR-4693-3p
- hsa-miR-490-5p
- hsa-miR-505-3p
- hsa-miR-5093
- hsa-miR-5192
- hsa-miR-5580-5p
- hsa-miR-605-5p
- hsa-miR-6791-5p
- hsa-miR-6894-5p
- hsa-miR-7152-3p
- hsa-miR-7154-3p
- hsa-miR-765
- hsa-miR-766-5p
- hsa-miR-7847-3p

microRNA set: positive regulation of microglial cell migration (GO:1904141)
